Cell type: Stem cell, Undefined, Undefined
Species: Homo sapiens
Database: CellMarker 2.0
Cell Ontology: CL:0000034
Papers: MiR-29b/Sp1/FUT4 axis modulates the malignancy of leukemia stem cells by regulating fucosylation via Wnt/β-catenin pathway in acute myeloid leukemia. Journal of experimental & clinical cancer research : CR 2019 (PMID 31097000) | Chaperone mediated detection of small molecule target binding in cell. Nature communications 2020 (PMID 31974362) | Quantum scale organic semiconductors for SERS detection of DNA methylation and gene expression. Nature communications 2020 (PMID 32111825)
Tissue: Undefined
Condition: Undefined

Marker genes (3):
- POU5F1 (POU class 5 homeobox 1): reported as OCT4; review (PMID 32111825)
- PHLDA1 (pleckstrin homology like domain family A member 1): experiment (PMID 31974362)
- CD44 (CD44 molecule (IN blood group)): review (PMID 31097000)
